Organism: Mus musculus
Source: miEAA, miRBase Chromosomes mature

microRNAs (54):
mmu-miR-1970b-5p, mmu-miR-1306-5p, mmu-miR-6365, mmu-miR-3081-3p, mmu-miR-1945, mmu-miR-28a-3p, mmu-let-7c-5p, mmu-miR-802-3p, mmu-miR-3618-3p, mmu-miR-193b-5p, mmu-miR-6367, mmu-miR-185-3p, mmu-miR-6540-5p, mmu-miR-99a-3p, mmu-miR-6366, mmu-miR-1306-3p, mmu-miR-28a-5p, mmu-miR-6964-5p, mmu-miR-125b-5p, mmu-miR-7680-5p, mmu-miR-301b-5p, mmu-miR-185-5p, mmu-miR-155-3p, mmu-miR-155-5p, mmu-miR-130b-5p,
mmu-miR-1947-5p, mmu-miR-99a-5p, mmu-miR-6362, mmu-miR-1224-5p, mmu-miR-8095, mmu-miR-568, mmu-miR-301b-3p, mmu-miR-6964-3p, mmu-miR-7680-3p, mmu-miR-3618-5p, mmu-miR-1224-3p, mmu-miR-6363, mmu-miR-690, mmu-miR-1947-3p, mmu-miR-6364, mmu-miR-691, mmu-miR-484, mmu-miR-5118, mmu-miR-365-3p, mmu-miR-365-1-5p, mmu-miR-1946a, mmu-miR-3470b, mmu-miR-130b-3p, mmu-miR-6540-3p, mmu-miR-802-5p,
mmu-let-7c-1-3p, mmu-miR-193b-3p, mmu-miR-3081-5p, mmu-miR-125b-2-3p

microRNA set: Chromosome 16
